TMPRSS3 (Homo sapiens): relations recorded in curated interaction databases

TMPRSS3 interacts with ADAM10 (BioGRID) [PMID 33961781]; ALG9 (IntAct/BioGRID) [PMID 28514442, 33961781]; APEX1 (BioGRID) [PMID 28986522]; CANX (IntAct/BioGRID) [PMID 28514442]; CGRRF1 (IntAct/BioGRID) [PMID 28514442, 33961781]; CISD2 (IntAct/BioGRID) [PMID 28514442, 33961781]; DCAKD (IntAct/BioGRID) [PMID 28514442, 33961781]; DHRS7 (IntAct/BioGRID) [PMID 28514442, 33961781]; DNAJC18 (IntAct/BioGRID) [PMID 28514442, 33961781]; EEF1A1 (IntAct/BioGRID/HPRD) [PMID 16169070]; EIF2AK3 (IntAct/BioGRID) [PMID 28514442, 33961781]; EPHB4 (IntAct/BioGRID) [PMID 28514442, 33961781]; GJA1 (IntAct/BioGRID) [PMID 28514442, 33961781]; HLA-A (IntAct/BioGRID) [PMID 28514442]; KIAA0319L (IntAct/BioGRID) [PMID 28514442, 33961781]; KIF2A (IntAct/BioGRID) [PMID 26496610]; LRFN3 (IntAct/BioGRID) [PMID 28514442, 33961781]; LRIG3 (IntAct/BioGRID) [PMID 28514442, 33961781]; LRP10 (IntAct/BioGRID) [PMID 28514442, 33961781]; NETO2 (IntAct/BioGRID) [PMID 28514442, 33961781]; PDE3B (IntAct/BioGRID) [PMID 28514442, 33961781]; PDZD8 (IntAct/BioGRID) [PMID 28514442, 33961781]; PLXNB2 (IntAct/BioGRID) [PMID 28514442]; PPP1R15B (IntAct/BioGRID) [PMID 28514442, 33961781]; PTPN1 (IntAct/BioGRID) [PMID 28514442, 33961781].
TMPRSS3 interacts with RETSAT (IntAct/BioGRID) [PMID 28514442, 33961781]; RXRA (IntAct/BioGRID/HPRD) [PMID 16169070]; SLC27A3 (IntAct/BioGRID) [PMID 28514442]; SLC30A6 (BioGRID) [PMID 33961781]; TMED7 (IntAct/BioGRID) [PMID 21988832]; TMEM131L (BioGRID) [PMID 33961781]; TMEM39A (IntAct/BioGRID) [PMID 28514442]; TOR3A (IntAct/BioGRID) [PMID 28514442, 33961781]; TYW1 (IntAct/BioGRID) [PMID 28514442]; UPK3BL1 (IntAct/BioGRID) [PMID 28514442, 33961781]; VRK2 (IntAct/BioGRID) [PMID 28514442, 33961781].